ATOH1 (Homo sapiens): relations recorded in curated interaction databases

ATOH1 interacts with AAMP (BioGRID) [PMID 27542412]; ACOX1 (BioGRID) [PMID 27542412]; AGO1 (BioGRID) [PMID 27542412]; AGO2 (BioGRID) [PMID 27542412]; AGO3 (BioGRID) [PMID 27542412]; AHSA1 (BioGRID) [PMID 27542412]; AKAP9 (BioGRID) [PMID 27542412]; ATP2A1 (BioGRID) [PMID 27542412]; BCKDHA (BioGRID) [PMID 27542412]; CCDC124 (BioGRID) [PMID 27542412]; CCL1 (IntAct) [PMID 33179750]; CEP350 (BioGRID) [PMID 27542412]; CPOX (BioGRID) [PMID 27542412]; CSNK1A1 (BioGRID) [PMID 27542412]; CSNK1D (BioGRID) [PMID 27542412]; CSNK1E (BioGRID) [PMID 27542412]; CTPS2 (BioGRID) [PMID 27542412]; CUL4A (BioGRID) [PMID 32235678]; CXCL9 (IntAct) [PMID 33179750]; DMXL1 (BioGRID) [PMID 27542412]; DYNC1H1 (BioGRID) [PMID 27542412]; EEF1A1 (BioGRID) [PMID 27542412]; ENAH (BioGRID) [PMID 27542412]; ENO1 (BioGRID) [PMID 27542412]; FHL3 (BioGRID) [PMID 27542412].
ATOH1 interacts with FLNC (BioGRID) [PMID 27542412]; GFAP (BioGRID) [PMID 27542412]; GOLGB1 (BioGRID) [PMID 27542412]; H1-4 (IntAct) [PMID 25490446]; H4C1 (IntAct) [PMID 25490446]; H4C11 (IntAct) [PMID 25490446]; H4C12 (IntAct) [PMID 25490446]; H4C13 (IntAct) [PMID 25490446]; H4C14 (IntAct) [PMID 25490446]; H4C15 (IntAct) [PMID 25490446]; H4C16 (IntAct) [PMID 25490446]; H4C2 (IntAct) [PMID 25490446]; H4C3 (IntAct) [PMID 25490446]; H4C4 (IntAct) [PMID 25490446]; H4C5 (IntAct) [PMID 25490446]; H4C6 (IntAct) [PMID 25490446]; H4C8 (IntAct) [PMID 25490446]; H4C9 (IntAct) [PMID 25490446]; HERC2 (BioGRID) [PMID 27542412]; HES5 (HPRD) [PMID 14757642]; HMGB1 (HPRD) [PMID 11748221]; HUWE1 (BioGRID) [PMID 27542412]; IFNA8 (IntAct) [PMID 33179750]; IL18 (IntAct) [PMID 33179750]; IL31 (IntAct) [PMID 33179750].
ATOH1 interacts with KIF11 (BioGRID) [PMID 27542412]; KRT17 (BioGRID) [PMID 29859926]; MACF1 (BioGRID) [PMID 27542412]; MAP1A (BioGRID) [PMID 27542412]; MAP1B (BioGRID) [PMID 27542412]; MAPK3 (BioGRID) [PMID 27542412]; MDN1 (BioGRID) [PMID 27542412]; MGA (BioGRID) [PMID 27542412]; MYCBP2 (BioGRID) [PMID 27542412]; NEK9 (BioGRID) [PMID 27542412]; NT5DC2 (BioGRID) [PMID 27542412]; PDE4D (BioGRID) [PMID 27542412]; PDXK (BioGRID) [PMID 27542412]; PF4V1 (IntAct) [PMID 33179750]; PLEC (BioGRID) [PMID 27542412]; PRDX4 (BioGRID) [PMID 27542412]; PRKDC (BioGRID) [PMID 27542412]; PRPS1 (BioGRID) [PMID 27542412]; PRRC2C (BioGRID) [PMID 27542412]; PSMC2 (BioGRID) [PMID 27542412]; PSMC5 (BioGRID) [PMID 27542412]; RBMX (BioGRID) [PMID 27542412]; RNF213 (BioGRID) [PMID 27542412]; RPL3 (BioGRID) [PMID 27542412]; RPL4 (BioGRID) [PMID 27542412].
ATOH1 interacts with SACS (BioGRID) [PMID 27542412]; SEC23A (BioGRID) [PMID 27542412]; SEC23B (BioGRID) [PMID 27542412]; SERPINH1 (BioGRID) [PMID 27542412]; SLC3A2 (BioGRID) [PMID 27542412]; SON (BioGRID) [PMID 27542412]; SRI (BioGRID) [PMID 27542412]; SRRM2 (BioGRID) [PMID 27542412]; SSB (BioGRID) [PMID 27542412]; TCF12 (BioGRID) [PMID 27542412]; TCF3 (BioGRID/HPRD) [PMID 14757642, 27542412]; TNFSF4 (IntAct) [PMID 33179750]; TNRC6C (BioGRID) [PMID 27542412]; TRRAP (BioGRID) [PMID 27542412]; TUBA1A (BioGRID) [PMID 27542412]; TUBA1C (BioGRID) [PMID 27542412]; TUBA4A (BioGRID) [PMID 27542412]; TUBB2A (BioGRID) [PMID 27542412]; TUBB2B (BioGRID) [PMID 27542412]; TUFM (BioGRID) [PMID 27542412]; UBR5 (BioGRID) [PMID 27542412]; USP11 (BioGRID) [PMID 27542412]; USP47 (BioGRID) [PMID 27542412]; UTRN (BioGRID) [PMID 27542412]; YARS2 (BioGRID) [PMID 27542412].
ATOH1 interacts with ZYX (BioGRID) [PMID 27542412].